Nucleus of the lateral olfactory tract, molecular layer
Mus musculus (genes given as human orthologs), Harmonizome dataset Allen Brain Atlas Adult Mouse Brain Tissue Gene Expression Profiles

Set type: tissue
Association: gene-tissue associations by differential expression of gene across tissues
Measurement: gene expression by in situ hybridization

High expression (1597):
HNRNPC, PRR15L, FRAS1, CCDC122, EIF4G1, SUGT1, PICK1, LYSMD3, CYP27B1, SMARCD3, MRO, IL2RG, PSAP, ATF4, PUM1, UHRF1, SLC25A23, MYCL, ANGEL1, AP2S1, CCDC59, EIF4G3, COPS8, TNFAIP3, IGSF8,
PDE6A, NT5C3B, CLSTN3, CYP3A7, FBXL2, MROH9, HAUS5, EIF3D, SYN2, AP2A2, ACAP3, NOP16, BAMBI, MRPS33, LRBA, ATAT1, ALDH3B1, RAD54B, TMEM213, RIMBP2, HNF4G, LPIN3, KPRP, STX12, PHLDA2,
KCNE4, ANTXR2, HHATL, PABPC1L, POFUT4, MARCKSL1, DEUP1, PLAC1, YLPM1, GNL3L, PFAS, MSL1, SYNGR3, DMRTB1, SERPINA1, MCM4, TCP1, SLC43A1, CLDN10, LENEP, RSL24D1, FCSK, MACC1, ERBB4, RPL21,
C11orf58, PIWIL1, SOAT2, ATXN2, SLC67A2, CA8, TBPL1, GJA5, SGCE, ZNRF2, TMEM65, PBLD, PIH1D1, GPRC6A, NOL6, PRNP, TIMMDC1, PROC, ABTB1, SESN3, ZMIZ1, CFAP119, PXN, FGR, SOCS5,
CCR10, KDM8, ZSWIM3, DSTYK, NDN, RNF167, COXFA4L3, GPC6, NCAPH, BCL2L12, UBQLN4, RFTN1, EMC4, CCDC93, CUL1, MTPAP, NDC1, PTPN6, VWA2, MAP3K12, PDSS1, E2F2, GNRH1, EIF4G2, RAB3GAP1,
TRAPPC6B, PRPF19, MST1R, KLK12, HAND1, AFG3L2, MTERF1, GNB1L, KLHL10, NUCKS1, NLRP4, PHAX, IQCC, ILF3, CCRL2, PSMD10, ARF5, SLC1A5, ANKS4B, SCG2, BNIP2, ARMH1, KAT2A, RANBP17, RC3H1,
EFHC1, ATF6, FHL1, BCL9L, CDC42EP5, CENPE, NELL2, AMZ2, BLTP1, CENPT, RCC1L, BMPR2, SKP1, MAT2A, GNAZ, KYNU, P4HA2, GRIN1, PAH, SCRN1, ADCY4, BPIFB3, GAL3ST4, CTCF, HMG20A,
CSE1L, ERLIN1, CHMP4C, NLE1, RAD54L2, DISC1, CUL2, PRR14, FXYD5, GINS4, GPR152, VIL1, BIK, MYF6, LTBR, RUNX1T1, SH2B1, RNF14, RNPEPL1, ALDH16A1, CTNNA2, MRGPRX2, ACTR2, NPHS2, KRT79,
GATA3, MTCL3, TAP2, ATP6AP1, CCKAR, MEGF8, FBXO43, RAPGEF4, SORCS2, DZIP1L, KDELR1, TRIM68, MRPS34, C1QC, TCEAL9, MDH1B, LYPD1, MAD2L1BP, NEDD8, AASDHPPT, TAGAP, HTR5A, SPATA2L, SIM1, WNT3A,
COMMD1, CRYBB1, ARHGAP1, GJA3, OSGIN1, SLC25A26, GALNT11, PLIN5, ZBTB12, CHAD, GABRB1, MTMR10, TMEM11, PER2, DLG5, ZNF335, TASP1, DNAH5, SPON2, KCNK5, MATN1, SEZ6L, IRAK3, EXOC2, PRSS21,
EXOSC5, EDDM3B, PAPOLG, REG1A, SNIP1, NUDT3, SCLY, TMLHE, MEST, ANKDD1B, TMEM68, AGK, PSD, FRRS1, GBP4, EGFR, TINAGL1, TMPRSS11A, CNBP, LIPI, RBM34, SLC44A3, PDGFC, HNRNPDL, ATP6V0D2,
NUP43, UNC119B, ATG4A, INTS6L, ADGRB3, NANS, IGSF6, NGRN, PSMD2, DMBT1, IKZF5, KIDINS220, KDF1, RPRM, PNISR, GLRA3, GDF7, GOLPH3L, SH3BP5L, MANSC4, MICAL2, TEKT3, AEBP1, FANCI, SLC1A7,
TADA1, DCAF12, WDR43, TSPAN7, SEPTIN6, FKRP, LRRC18, PABPN1L, PTPRN2, SCP2, HLA-DQA1, RIOK2, MICAL3, NOL11, ATP6V0A2, GNMT, RAB11FIP2, CAMK2G, RNF25, MACROD1, DOCK3, PPP6R3, RAN, CAPRIN1, TRIM26,
PTPRN, LMTK3, DNAJB4, TFPT, RNASEK, MREG, APOF, GIGYF2, CCDC14, SLC26A9, ALLC, MOV10, DDX17, GNGT2, SNURF, PLD3, GAPVD1, ZNF483, ANAPC13, PISD, THUMPD1, SARS1, ZGPAT, ELP2, APIP,
SH3RF3, MRPL44, CMTM7, ROR2, CFAP20, PPP2CA, CAPN9, CDH19, KIF3B, ALDH18A1, TRIM2, ADCY6, ERH, VPS28, CPNE6, HOXA4, RAB11FIP3, MBL2, NQO1, RPL19, CLEC11A, CSNK2A2, KRT76, TDRD3, CSTF2,
ANKRD40, LCK, PRKCZ, CAVIN3, SQOR, SEMA6B, ANKZF1, MEF2A, TMA16, NOXA1, NARS2, PAFAH1B2, ARTN, CRABP2, ZHX2, WNT1, TMEM163, RCC2, DET1, GALNT5, CA5A, UGGT2, MSH3, SRCAP, SLC38A10,
SMCR8, ADCY3, RAD51AP1, NDUFB9, IFT70A, SEPTIN14, CRISP2, SLC31A2, HEXB, GBP2, NUDCD3, GNPAT, ANKRD26, SDK1, HOXB1, FAHD1, LSM12, ALDH3A2, CARNS1, EIF4A3, KRTAP13-2, PDE6D, TRIM47, CCDC159, PRSS46P,
CUX2, ATP8B1, ZBTB49, PIGA, WBP4, PPARGC1A, RGCC, BLOC1S1, AHSG, PPAT, ZNF334, CSDE1, DHX30, SLC25A32, PRELID1, ICAM1, TGS1, MELTF, ABHD5, OMA1, ICOS, DBN1, ARMC7, PDXP, NUAK1,
PRDM11, ERGIC1, EMID1, RTL3, N4BP1, SLX9, GTF2F1, SLC13A3, MYT1L, DPEP1, KRT24, DNASE1L3, MMP11, DHX40, HSD3B7, SLC34A2, POMK, ZNF263, ATP6V0B, C9orf85, MARVELD2, SPICE1, TMEM164, IL25, CCIN,
CABP5, GCH1, ODAPH, LANCL2, SNORC, SLC35G6, ABCG2, WDR13, AURKB, ANKRD13C, MTM1, CLK4, PCDHA12, DBNL, MBOAT2, PLEKHF1, CNOT11, AP3M2, VPS26B, MED17, C1QTNF2, ASGR2, NLGN3, TMEM143, RSPO3,
PADI6, PLA2G4B, NR1H4, GCC2, EIF4EBP3, GPBAR1, TXNDC9, EIPR1, SYNGAP1, VIPAS39, NFXL1, ETAA1, TCF23, LARS1, ARSA, F13B, DSG1, TAAR2, DPCD, CLEC7A, MRPS31, CDYL2, PRSS23, SPTLC1, ANO9,
GIN1, DACH1, ZWINT, B3GALNT1, PIGM, CDO1, TAC1, ENTR1, GPA33, CHRNE, ANKS1B, GNAT2, AIMP1, TTC21B, FCGR2B, PACSIN1, TMEM81, TSPYL1, JUND, RMND1, SV2A, YIPF4, HNMT, CIMAP1C, WBP11,
BRI3BP, FGF9, NUP160, TRAM1, SMURF2, CNPY3, AP2M1, CRLF2, KCTD13, SH3PXD2B, EARS2, CD53, NLGN1, SLC22A24, CAV1, PNCK, STAMBPL1, ANGPT2, ZBTB35, MTA1, TRAM2, BTBD9, ERICH6B, MED31, SLC30A1,
CYP2E1, LIM2, MANSC1, SYT13, SF3B3, STEAP3, EPHA6, RBM8A, PIF1, LGALS4, NR1I3, CD2AP, CDX1, MFSD2B, MEP1A, NEURL4, APOBEC3B, SELENOT, FSCN1, FOXL1, WIPF1, PDGFRL, PNLIP, CRTAP, RGL2,
FLRT3, ERO1A, ZMYND8, TNFAIP2, SDHC, MTERF3, COQ9, TMCC3, SPIDR, RRP36, NUTF2, STON1, PPP1R7, NRM, SATB1, STC1, JAML, FLI1, DRAXIN, SALL1, APOA2, TM4SF4, MFNG, KRT40, EPX,
BAIAP2L2, CD3D, MXD3, MMP28, PFDN1, SETD2, DHRS11, SLC25A22, TRIM31, HSD17B2, COMMD5, PPM1G, PGLYRP1, BEX3, GCLC, TCF21, FCGR2A, SLC23A1, OR6B1, VASH1, RSU1, ANXA10, ANTXR1, PRR12, STX5,
PTPRS, HES5, TRIM44, CAV3, SERPINE1, ENAM, TMIE, CER1, NME3, NANP, ARGLU1, EMP2, ZSWIM1, TLX3, SPR, SGK2, MYO1E, HAUS3, LRRC25, TAP1, HYAL1, CARM1, CHEK1, OBP2B, PTGER4,
CDH16, PFN3, DACH2, RNF130, ST14, EMG1, SPIRE1, DNMT1, RNFT2, F3, DNAH7, MORN2, BLTP2, CPSF7, RAB39A, ROMO1, CCR1, OLFML3, SRBD1, SLC22A12, CDON, BTG4, ADGRL3, NBEA, ADAMTS13,
EPHX3, ASIC2, PLCZ1, CCR8, SUFU, NADK2, BROX, UBE2H, GPN2, PLEKHA1, MFAP2, ELAVL2, CGAS, MAGT1, IMPA2, DVL1, SP110, REPS1, NMI, RNF183, COL6A2, RIOK3, FGFBP1, FAM241B, GSTCD,
KIF22, MGST2, UNCX, SIRT7, AMACR, GON4L, CCDC63, ZNF623, ZNF770, CDK5, MEIOB, JUN, B3GALT4, KTI12, PROX2, VRK2, SFTPD, KPNA4, GALR3, SRPK1, NDUFA5, FASTKD5, PDLIM5, SECTM1, MRPL21,
TRAM1L1, POLR1G, MPI, LMBR1L, SUPT5H, SLC52A2, CCDC182, TSGA10IP, SART3, YIPF5, SMPX, TMEM79, TCEA2, SSBP2, GPC1, PRPS2, CCNB1, CHCT1, SUGP2, ARF6, MTRF1L, FOXG1, STK40, FKBP14, DOCK2,
INPP1, PRDM4, MUC15, CDRT4, TCIM, CYFIP2, IL17A, ASXL3, CHURC1, ZMYM1, WDR37, NPEPPS, GGT1, SLC71A2, ANKRD13D, FBXO16, SLC46A3, DNAH10, CAPG, UVRAG, RAB20, RASL11A, GPRIN1, ATAD2, F2RL1,
TRAPPC2L, CLIP1, TSPOAP1, METAP2, SUN5, EIF4EBP1, RAB7A, SMIM8, HSPA1L, CELF3, HES2, C19orf25, RIOK1, AIFM1, GDF1, ELMOD1, ZNF76, IRF5, CENATAC, TBCB, EIF5A, CPSF3, RUBCNL, NNMT, DCBLD1,
CCDC22, ISX, IL17D, HNRNPK, CDC37, RNFT1, RCCD1, CCL2, ZNF691, SLC44A4, ASB2, ESRP1, PNMA8B, HAS1, VEGFC, AIF1L, VSIR, TUBGCP5, ZBTB22, THOC1, CLPX, MOGAT2, LRRC55, APBB1, MRPL27,
GPR160, POU2AF1, LAMC1, TBX19, LEFTY1, ARMCX2, TMEM82, C11orf65, PROZ, HSF2BP, FYRD1, TRMT2A, PSMD11, GMDS, REXO2, ME2, SLC41A3, SLAMF9, NADSYN1, PEX3, SULT1C2, TRIB3, RPS16, CPE, UBL5,
DCPH1, BUB1, EMP3, NSUN7, ZFAND6, AGPAT1, ACTL6B, TIMM50, GAB3, FKBP11, TP73, MFAP4, NSMCE3, SSH3, EXOSC2, PCDHA4, IDE, KLHL28, ZNF354A, SMPD1, COL5A2, CCL19, C11orf24, BDH2, ARHGDIA,
TMC8, EMCN, CFAP410, SULT1B1, ZC3H11D, EIF4EBP2, FBXO2, HDGF, FGL2, ADM, GMNN, NMT2, PPEF1, PGF, ZNF454, TCF20, IL27, EIF2B1, HYAL3, WAC, YME1L1, HINFP, FBXO34, SPC24, CCHCR1,
ANAPC5, C14orf93, BRINP1, PAQR3, RYBP, DAPP1, GFOD2, PLEC, GTF2E2, SORBS2, ZNF354C, BMP15, BOP1, AVEN, AGPAT4, UCP2, RABGAP1L, LRRN2, SLCO2B1, DDX46, MAPK8IP1, MAB21L4, TBP, ADHFE1, BLCAP,
WNT9A, NUPR1, TLCD3A, SMARCA2, BNIPL, IFI35, MYBPC2, HECA, CHST9, ERN2, ANGPTL2, IGSF3, CD99L2, B3GNT8, WDR55, TES, USO1, WNT11, ZKSCAN1, ANKMY1, IL31RA, IFT56, TWSG1, MEF2B, SLC13A5,
UQCRC2, CFB, OSGEP, ALOX5, APBA2, MAST1, LIMA1, PARD3, MS4A3, SMYD3, DPF2, CSMD3, NHLRC2, FSTL4, THOC3, CDC73, SLC7A7, MAPK9, NOAZFP, KANSL1L, PEX11G, AP4E1, INO80C, GDF2, NLGN2,
STAR, CPA1, RABL3, GTF2A1, EVL, MTSS2, UVSSA, PELI2, UBIAD1, TERF2IP, TRIML1, SLC16A8, APLN, RPL35, SCN5A, COMMD3-BMI1, RTN1, IGBP1, PRRC1, ERF, PTGES, F2, DPM1, IGF2BP1, RAB19,
INTS4, GNB2, C10orf90, MZF1, DLST, NPAS4, DCAF17, RFC3, SYTL1, DCTD, PRKAB1, MRPL48, ITGAL, IL20RA, DPM3, LRRC69, AQP7, NFATC1, ACSM3, KRTCAP3, STK11IP, PIGN, TEK, HDDC3, EVC,
ZNF292, SEMA6D, LOC100129924, RIN2, FLNA, SLC25A30, NAT9, RBM47, MAGEB16, PLEKHG4, SEC23IP, SNCB, ANKMY2, GBP3, CCNB2, AIRE, LRP12, MFRP, DRAP1, MEA1, MLLT3, CHRNB2, SLC28A2, MAEL, LRFN5,
BCAT2, PRRG2, KCNRG, POF1B, PLAG1, NMUR1, LIPN, CLMB, PARP9, PDE9A, WDR19, GNG7, VPREB3, OGFOD3, GCGR, PANX1, KCNQ1, SFXN1, APOA4, CBR3, TTLL3, REEP5, SOX14, IKZF1, PDE6H,
MATN4, MCOLN2, LPAR2, BAZ1B, SOX15, DDX25, REC114, NUBPL, RPS6KA2, LOC101929327, REEP3, TGFBR2, FAM50A, SBF1, ANXA1, CAND1, ACOT8, IFRD2, SLC12A3, ZNF366, AADAT, RBM14, YTHDF3, RPAP2, FXN,
RPS24, SNUPN, MDFI, STAC2, CD38, KLHL5, RAB3C, SMC4, LMO7, SDHB, DUSP26, B4GALT3, MKRN1, AZGP1, HECTD2, PRKRIP1, MATK, NIPAL3, DDHD1, CIP2A, ALG14, HSPB8, RNF144B, KCNJ16, DNAI1,
B3GNT2, UBAC1, PPP1R3A, CHD3, DESI2, VLDLR, SERP1, ASIC3, NUB1, CCL11, GLE1, DAB1, KRT36, ALPL, PDE4B, ARHGEF25, SLC25A14, PDE4A, HEPH, FKBP5, SLC22A6, COX7A2L, ZER1, FTSJ1, IMPG2,
HLF, RSPO4, TRA2A, OAZ3, TFAP2A, TRMT5, ROBO4, ZNF585A, INHBC, SNX4, SGO1, CRIM1, SIX3, CLCN1, CNOT4, ARF1, MTMR4, RNF10, ANGPTL7, SERPING1, ACOT1, DYDC1, NUBP1, OR1L8, ARL4A,
RPAIN, RBP3, KREMEN2, CYB5D2, PPIF, PHF12, CDK18, CPLANE1, PARVG, ZNF365, ROM1, RANBP9, DSE, PLA2G4A, ATP5PD, PHLDA1, TSPAN10, ZCCHC9, SPEN, CCN5, GFY, ADCY5, PPY, FBXL8, TREML2,
AKIRIN1, CHL1, TFAM, ZNF14, PDHA1, LAMP3, UTP11, CCDC106, PHF23, DNAJC17, TMC4, RNASE4, ARMC12, RNF121, SIGLEC1, SLC19A3, MRPS16, UPP1, DERL1, FHL5, FADD, TTK, CPPED1, IFFO2, MMP12,
DAPK2, PTPRJ, MACIR, ZAN, RAD17, CASZ1, CD74, TPP1, PSMC3IP, KIF18A, PKN2, VPS4A, RPS15, SLC3A1, CWC27, CYP7B1, ERRFI1, EEFSEC, UQCRQ, SMYD1, ENOX1, TMPRSS11D, LCMT1, ADGRG4, FEM1B,
PABIR1, SERPINA5, UNG, ROPN1L, LYG1, KRT13, RXRG, TXLNA, LONRF3, AMDHD1, NDUFV3, MN1, AURKC, CFI, RHOH, CFAP57, AGXT, YWHAG, OCLN, LAMB2, RTL4, FAM81A, NECAB2, ATP6V0C, METTL21A,
LIME1, XIRP1, KCNB2, ZBTB18, MRPL53, GRIP2, CIAO3, APBA3, CWC22, P2RX1, GTF2E1, CDC42BPA, NCSTN, UGP2, BSG, HACL1, C15orf40, HTR2A, SCN3B, TMC6, MDFIC, KHDRBS1, COLEC12, UBE2A, UNC13B,
TRAF3IP3, CA13, LTA4H, TRMT1, SNAP29, CSNK1G2, G3BP1, GID4, GLRX2, FMO2, PDE10A, TRUB2, MPO, HMOX2, ZFYVE19, ARRDC2, MAP3K6, PTH1R, VDR, AUP1, SESN2, USP46, GNA13, MINPP1, SPEM1,
PLPP2, RNF214, SLC23A2, EIF4ENIF1, CHDH, SMG9, CEP57L1, PCMTD2, CNFN, GSTA3, FRMPD1, ANAPC1, KCNV2, SARDH, ZFAND3, HLA-A, IGFBP6, SERPINB7, BFSP2, SLC14A2, NME8, SGCD, PSMB3, KLHDC2, SH2B2,
TMEM60, SMS, IL5RA, SHC3, KMT2B, FAM89B, GPT, GPR6, MYO1C, HMG20B, LRP1, ISLR2, SPTBN4, PLK1, SLC27A1, GOT1, TEX13A, CLEC12B, PRMT2, CBLN2, SF3A3, CMTM3, NDUFV2, H2AZ2, FIGN,
PMPCA, MIS12, CRISPLD1, GARNL3, D2HGDH, C1GALT1, DHX34, RHBDF2, OPLAH, CD2, XIAP, PHACTR3, EPS8L1, GCNT1, SLCO4A1, PTPRH, UBALD2, SDCBP2, POFUT3, TEX35, AGTR1, C19orf44, PUM3, PNOC, PELI3,
SLC2A10, CEP89, NT5C, CYP26B1, OXGR1, CHPT1, PUS10, CLCA1, TMEM218, TBX10, CYP11A1, DXO, HECTD4, SNRPA1, TTLL12, AIMP2, CCBE1, PSMD3, INTS3, RGMB, SLC33A2, KRT27, ARR3, TRIM60, POLE,
PTS, AP1G1, CHCHD6, NIM1K, AOAH, ATG4C, TOX3, ZBTB34, HNRNPL, TNFAIP6, CLTRN, CES4A, C5orf63, SNX11, NUCB2, STAP1, STOML2, AFG1L, PKIG, FITM1, PPP1R3G, FLT3LG, SMAD9, CYP46A1, INTS13,
HGFAC, DNAJB11, SIX1, UGT1A3, CNOT1, EIF3B, GSAP, HLTF, CBX5, UACA, NDUFAF3, S1PR4, SLC39A8, SLC16A13, TTC38, CD96, MAP3K20, MUSTN1, SDHAF2, TREML1, SLC2A5, PTGDR2, EGFL7, SERPINA6, RRH,
TRAF1, RLBP1, FAM178B, RPL17, ATXN7, FKBP1A, CETN3, ADRB2, CPN2, DIPK2A, AFM, RAI2, ANKRD22, DAB2IP, SLC16A14, MPZL3, ORC5, MCM3AP, KIN, CSAD, CITED1, ALKBH2, FOXP4, H2BC10, DPP8,
PYGB, GPATCH1, CDHR1, MRPL57, GOLGA2, SCIN, NOTCH1, QPCT, MTHFD2, RPL8, PSMB6, KIRREL2, RHEBL1, CCN2, UBE2T, CDK20, ADCK2, PKM, PLSCR1, GAPT, SOFU1, EIF3C, ADCYAP1, XAB2, SPPL2C,
C16orf96, AP5M1, GK2, PRDX6, SFPQ, UNC5D, MEIS3, COL13A1, CRYBG1, HHIPL1, S1PR2, TWF1, FCMR, PCNX1, CD163, DND1, NRARP, ADGRE5, USP21, MCU, CEPT1, YJU2, HSPA14, NFYA, HINT2,
ATP1B2, SERPINA12, DOT1L, TMEM91, SPIB, SHLD2, CRB2, KCND3, EMSY, PTF1A, RNASE10, ALDH1L2, TMPRSS12, TPPP, BTG3, HNF4A, EMC3, XRCC1, NANOS1, C6orf47, PPP4C, GADD45G

Low expression (42):
CFAP36, BLTP3A, DDIT3, MSL3, SMARCD2, PUSL1, ARHGEF7, EXOG, KLK9, CYBC1, ZBED5, ACSM2A, CPSF4, ABHD12B, PCM1, PGAP4, TLK1, TAF15, SNW1, PRSS16, LLGL1, POP4, CD1D, PHF3, FAM193A,
RNF103, PCID2, GPM6A, CC2D1B, DOK1, STARD5, TBCD, PIK3C2G, TIMM13, DYTN, MED18, GINS1, BYSL, RPS4Y1, RORA, KLC4, HAGH
